Pathway: Beta oxidation of butanoyl-CoA to acetyl-CoA
Species: Rattus norvegicus
Database: Reactome, Enrichment Map gene sets
Identifier: R-RNO-77352.1
Note: members projected from human orthologs

Genes (3):
Acads, Echs1, Hadh
